Organism: Homo sapiens
Source: ENCODE eCLIP, as collected in the RBP Gene Set Collection v1.0
Content: genes whose RNA carries reproducible eCLIP peaks of the protein in the named cell line

Bound RNAs (3132):
ZFR ZSCAN30 PLPP3 HACE1 USP15 USP16 API5 FLNB MNAT1 SNAP23 SLC44A1 ARID2 PSMD3 UNKL SIRAL2 FSBP MEAF6 ANKRD28 ERRFI1 METAP1 SORBS2 MAPK14 FOXP1 NNT CALU
ASTN2 PPM1B TXNDC11 MTND4P12 TMED10 TCF12 NUDCD3 ZNF891 TBCA CUEDC1 ACP6 SUSD1 HNRNPK SF1 DVL3 DNAJA1 MDM4 PCMT1 RASA1 KANSL3 NADK2 MATN3 PLCXD2 ITCH TPX2
CHLSN VAV2 PRMT2 POFUT1 YY1 AKR1A1 RAB4A GLYR1 RBM5 HNRNPU QKI PPP2R2D FOXJ3 ORC5 PTDSS2 NUTF2 CACUL1 NFATC3 RIC8B AURKA MTOR CYB5A ASMER1 CAP2 CASC19
SLC4A7 MTX2 ALKBH2 SCAMP1 KPNA4 PCGF5 WTAP PPARGC1A NAA25 GK CHAF1A ERCC1 GAS5 DAPK1 TBCD LMO7 UXT PDE4D CDC14B AFG2A USP37 PCNX1 EXT1 HISLA UCK2
ZNF117 EFR3A ZNF548 CPNE1 PRORP CYBC1 NBEA ACIN1 MTCO2P19 SLC30A6 PLXNB1 BCCIP ATP7B RAB2B NBPF12 ZNF286A FAM13A PDE8B SLC25A4 FAM120A SPATA2 NSRP1 CD58 ITGAE GNAQ
METTL9 GPAM SEPTIN11 BLACAT1 SDC2 PTPRG RSPRY1 ANAPC10 AIG1 HNRNPL NAP1L4 WDPCP ZNF577 VAPA DMWD CPSF2 PLK3 XPO1 STRN4 SELENOF CHEK1 RFFL IPO11 PAICS BMAL2
E2F3 IFT122 HIVEP2 VAPB DOCK4 PRR14L YWHAE CUL5 CPSF6 ZGPAT ATE1 BCAT1 RBX1 SMURF2P1 AKR1C1 EFNA4-EFNA3 ATOSA BRIP1 STX18-AS1 CAAP1 TMEM126B ADGRL2 PPP6R2 FREM1 NSFL1C
XRN1 GRK5 RNGTT LIN28B SNRPD1 SAP30BP ARVCF MRPL46 RAD18 PTPN1 MYO1B ADD3 KATNBL1 MTMR10 TMEM63B SRSF7 PGRMC2 POFUT3 PDIA5 POLR3B CCDC97 ZNF91 SPTLC1 RMP64 MAP3K1
PARG ZC3H8 DEK ABLIM1 UGT2A3 MPHOSPH10 RNU6-32P ZNF708 NOP58 CCDC82 PRDM15 TUT4 TTC7A TASP1 SLF1 KDM7A AUH CTNNA1 DHX35 BABAM2 CEP350 NAPEPLD LUZP1 C19orf48P TCF3
NF1 ADAT2 INHBC TM2D3 ITPRID2 FAM169A TXNDC12 ZNF331 TMEM245 PANK3 BICD1 DNAJC15 RPS6KA2 PBX3 CENPK EIF2AK4 TENT4B RAPGEF2 TRIM66 DENND5A ST3GAL2 FBXW7 FGFR1 L3HYPDH NFIL3
DMTF1 ASPHD1 LRP8 CYFIP1 ZHX3 TTC17 CSTF3 TBL1XR1 UBE2E3 FXR1 TOGARAM1 BLOC1S6 CASKIN2 GTF2F2 ZDHHC2 TUBG2 KDM6A GCNT2 CDK19 ZNF24 VIRMA ARHGEF11 FANCA PUS10 THADA
ACTR3C ZBED3 EVL MYO19 KLHL5 CD46 MVB12A HDAC8 TXLNGY USP31 CHMP3 IQGAP2 EIF2B3 MACROD1 TMEM33 PCCA CIDEB SMC6 SPRED2 SYNCRIP TTF2 GMDS-DT RCL1 FRY TIAM2
MTHFD2L SFXN2 FBXW4 ZNF382 PPP4R2 INTU NAA35 FTO ZFC3H1 DIP2A-IT1 ZCCHC14 HDAC1 SDHA PEA15 DENND4C IGFBP1 RAB12 GASK1B VPS13A ZFP1 SACM1L TULP3 CEP95 ZBTB44 CXXC5
WDR26 LATS2 VPS13B TNRC6A REV1 WSB1 SDHAF4 NLN SLK YWHAQ COPA PDE8A CHD9 PEG3 ASCC2 SHOC2 PHLDB2 MSMO1 ZNF621 PPP1CB PLEC XPR1 SORL1 EXOC6B NQO1
RICTOR AVL9 ESPN RNF214 PBRM1 ATXN1L SETBP1 SDHAF3 FKBP3 AATF EEF1D CCSER2 NCOA3 PWWP2A LARP4 CMC1 ERBIN MTCO3P12 HGD PMS1 CBR4 KANSL1L-AS1 NARS2 GSTCD DRAM2
PIEZO2 NCOA5 ZNF700 FAM193B SNX5 MTHFD1 WIPF2 TBC1D5 CUL1 NHSL1 STARD9 UVRAG GPR75 MBTD1 OPN3 ZMYM4 CDH2 PKP4 FANCL RTN3 IGF1R MRPL50 OGFOD1 DCDC2 THUMPD2
YES1 PPP6R3 ABI1 HNMT SEC22A PTPRN2 ZNF292 FBXW11 HEATR5A GATC INSIG2 RNPEP PRKD3 IWS1 INF2 AMD1 PPP2R5E TUT7 SYMPK KANSL1 ZDHHC21 TSTD2 ACTMAP CPB2 ADH6
ARL6IP6 PIBF1 CYTH1 ALDH18A1 COG3 PALMD PICALM TMEM59 SCMH1 ATRX ERCC6L2 SENP7 MOSMO RGS12 VTI1B DIAPH2 SGSM2 EIF2S3 ZNF10 ST7-OT4 MSL2 TMBIM6 XIAP CADPS2 CENPF
YAP1 TGOLN2 SASH1 CBX1 ZNF420 ZNF566 MEIS2 ZWILCH KDM4B MERTK LIPT1 ATP5IF1 ZNF37BP PRELID2 APP FTX MGME1 ANKRD16 PGS1 KDM2A NFAT5 SMARCAD1 RAB5A SGK2 GCN1
OGA TMEM165 HECTD4 POLE4 SH3RF2 MAPK6 INTS13 GLRX3 RGS5 SNRNP200 FAM135A COPG2 UBE2R2 ABCA11P MYO5C RERE CDKAL1 ALDH1A2 CAPZA1 ZNF714 ANKRD17 PRKAR1A FASTKD5 PRR3 SPTSSA
IMMP2L EIF2AK1 STK10 TJP2 KMT2E UTRN SLMAP MGAT5 NEDD4L CCDC91 CLIC4 ACSS3 LINC02542 PHB1 KIFC3 VPS54 VCF1 SNX13 ZNFX1 ERV3-1 SPCS2 AKNAD1 TMEM131 DYNLRB1 GPC3
GTF3C2-AS2 SPPL2B EVI5 ATP1A1-AS1 CDC123 PIAS2 SOX13 HCCS-DT AACS MYH10 ARHGEF12 TET3 AKIRIN1 MAGI1-IT1 DGUOK ALB ATG4C ZNF20 NGLY1 SINHCAF THOC2 WAC PLEKHA7 GMPS ARHGAP5
TEAD3 PCK2 TBC1D22B DERPC PRMT3 RTF1 ZDHHC14 NEDD9 RAD51B ACSF2 TRIM27 FUBP3 ADGRA3 PLOD2 AGPAT3 TMED4 RNU6-256P CCAR1 DNAAF9 CNOT4 LINC01881 TSLIG1 UXS1 ATP13A3 DRG1
DHFR NACA PPIP5K2 APOL2 DCAF13 DPH6 EML4 KCNQ1OT1 SLC17A5 TET2 STXBP2 C1QTNF3-AMACR WDR20 WWC1 SMAD4 BCOR C14orf93 PRKCA DNM2 PPM1A DENND5B APOL1 ARB2A ASXL2 NAMPT
USP25 PEX14 ZNF286A-TBC1D26 GOLPH3 HLF PAN2 MAGI1 SIPA1L1 IPO8 ACLY NUP58 PTP4A1 ATAT1 ELP4 C2orf42 ZNF260 APRG1 FAM168A CARMIL1 SCLY UBE3A STK35 VPS26C EFCAB13-DT THAP6
ARF4 ABCC1 MTATP6P19 FNIP2 WDR43 SYNJ2 XRCC6 HNF1A-AS1 SND1 PPIG RNF169 GTF2I MDH1 GGA2 DIS3L2 UQCC6 TTC39C UBXN2A NDST1 ECHDC2 CSNK1G3 E2F6 XPNPEP3 ATAD2 CORO1B
IDH1 GLO1 SETD3 ZFP30 SDCCAG8 MYLK-AS1 SPTLC3 NDRG2 RASA2 NDUFS6 DHX29 NUP155 POMGNT1 GAB1 ELF2 OSBPL9 HSPD1 KHDRBS1 PRAG1 MIR17HG ERO1A IMMP1L SPOPL SSC4D SLC2A10
TMEM39A FAM193A ETNK1 DDAH1 ANKIB1 AAK1 TBL1X FYTTD1 SKA2 PHF8 ESYT2 KMT2E-AS1 SRP54-AS1 POLR3A RPS6KC1 SRPK2 CTSC NR3C1 EXOSC8 XNDC1N-ZNF705EP-ALG1L9P RANBP9 ORC3 TYMS SMARCA1 LPIN2
NCAPG SBNO1 PAM SHPK RIPK1 ATF7-NPFF TTLL4 ALMS1 SDCBP2-AS1 STX18 CREM ACADSB UBE4B PPARA NACC2 GPATCH8 SLC25A13 PABPC1L DOCK6 LIPC COQ2 NSUN4 ATP11A NBAS MECP2
RAPGEF1 SNX6 CNIH1 PGM1 UBE2K DCAF16 MED13 TFPI MAPDA RFX3 CLMN LINC00870 KMT2A GNAS ZNF821 AKAP9 RALGAPA1 SLC23A2 PKD2 ATAD5 TLK2 SEC63 SERPINA1 LINC-PINT MYO6
KYNU RCOR3 CEP170 FOXN3 NDUFS4 PEG10 MCU TBCEL-TECTA MGMT NRBP1 SMARCAL1 KLHL23 LINC01186 DOK6 SIL1 SLC15A4 FAM184A XBP1 TRAK2 NBPF8 GLG1 SDK1 LPGAT1 PTCD3 LIMS1
DYNC1H1 ABL2 ZFP91-CNTF APMAP NUMB HS2ST1 DDX17 NCKAP1 SPPL3 SPRY4-AS1 TMEM14B ABI2 ASAP1 SLC38A4-AS1 USP3 FNIP1 HAGH CD164 UMAD1 FARP1 USP8 ANKH ATF6 NEK10 SETD5
MAPK1 GORASP2 BRCA2 LNPK MTRF1 ANKHD1 EEF1E1 ZNF248 MYO9B EIF2AK3 FBXO5 SESTD1 RPL7A ALG14 PLEKHA1 GSN SNRPF HELZ PRR5 CMSS1 USP48 ATL2 FAM13A-AS1 MOGAT1 ACAA1
OSMR FBXO7 ERH MAP3K4 LINC00907 SEC24D KRAS ACBD6 NSL1 TSNAX MALAT1 CEMIP ARID5B FYB2 ADGRG6 CKAP5 CDC6 ESF1 OTUD4 LINC02008 RREB1 ZNF442 SEC23A GPC6 HSF2
CD2AP VPS13C ARHGEF40 DENND6A RORA FBL Y_RNA CGNL1 CCDC85C AGFG2 HSPBAP1 NPHP3-ACAD11 EOLA2-DT CSNK2A1 TASOR2 NUP133 WNK1 MICU3 ABRAXAS2 ANKRD40 B4GALT1 RNU6-39P ECPAS TRIM71 SCN9A
TTN-AS1 NAA20 DCAF6 EML6 SHF SRR UBR4 BTBD1 AFF4 UBE3C CRK BORA TFDP2 PAK4 ZNF267 NHLRC2 SNX25 SRBD1 RGL2 SORBS1 ACVR1 RELCH ASRGL1 PDK1 STXBP6
KDM5B GNA12 CLHC1 LCORL ST6GAL1 CEP120 EXOG CEP57 JADE3 NPHP1 MELK ADAR SP3 EPB41L5 SFXN5 CNOT6L CMC2 CDK13 GLUD1 LANCL1 CPD RUNX1 TRIM26 CAMTA1 TRA2B
SLX4IP SCLT1 GNB3 LIN52 CSE1L VAX2 RBM28 ZEB1 NKAPP1 BRD8 NPC1 RPS6KA1 RNU6-36P DDX42 ATP10D ABCG8 GDI2 PRC1 ZNF337-AS1 CKS1B ARSB AHSA2P USP47 UBOX5 RNU6-45P
WDR70 MMADHC-DT XYLB AK2 BUD13 WDR33 LNPEP ST20-MTHFS SELENOI HIBADH ADCY9 ZFHX2-AS1 SMOC1 EXOC7 TMEM263 TRUB1 SNHG4 NOP14 TTC3 IL17RB RAPGEF5 STK26 STRN3 CUX1 ASL
DICER1 NR6A1 PFKFB4 SLC19A1 PRKAA2 ACSL4 RC3H1 SON PCGF3 TTLL5 ADAM17 CDK5RAP2 LIN7A FAM199X FBXO38 GGCX ENPP1 PIK3C2A ZNF551 OTULIN DHX32 RNU6-31P ATXN1 ALG8 PTPN4
RBM17 SLC38A3 DEF8 GALNT2 SSBP1 NIPAL1 BMPR1A CYB5R4 ARHGAP11A DENND1A SLC2A9 BRCA1 TMCC1 RAD54B ATP2B1 ELOVL6 NDUFAF2 PTCH1 MAN1A1 LCOR MARK3 DNAJC16 TAPT1-AS1 HAGLR RNF220
RALY MSANTD2 ZNF407 SHLD1 INIP ST3GAL1 KCMF1 VPS45 ZNF12 FBXL20 NOL10 SNX27 TRIM33 AHI1 MCCC2 LINC02754 PRIMPOL RO60 CCDC93 METTL2B CDC27 DYM MPHOSPH9 AP1AR NOP16
SNX2 RPE RBM27 AGRN PLAG1 PEAK1 TOP1 TMEM230 NET1 FOXO1 PSPC1 SGK3 C1QTNF3 COMT OSER1 SS18 BORCS8 RPS6KA3 ZFP90 SPPL2A OAF SUFU HPN ARGLU1 DLAT
SUCLG1 SLC44A5 FADS2 PXN LYPLA1 ZNF664 SLC31A1 TATDN1 OCRL HMGCS1 CLDND1 NSMAF TOP3B SMARCC1 VTI1A AHCTF1 SPAG9 MTND1P11 LRRC61 DDHD1 SEC31A AKR7A2 BICRA NPHP4 CTDSPL
MAP2K4 SDAD1 SLC66A2 GREB1 PIK3C3 UHRF2 CRY2 HNF4A GAS2 PRRC2B PFN2 UQCRFS1 ITPR2 SPICE1-CFAP44 ZC3H12B PSMG2 HAL SHB SMAP1 COX10 MTA3 ITGA6 CUTC DUSP14 KCTD3
BLCAP SPOPL-DT EDA INTS10 TSG101 ST3GAL4 MPST CHTOP FAF1 RFC1 PTBP3 CILK1 TSC22D1 ZZZ3 HMGN4 LCLAT1 FIRRE HNRNPA2B1 KTN1 MIPOL1 TBC1D22A TBCK FRYL MAU2 EDC3
UBE2E1 MON2 AXIN2 SLC16A1-AS1 PDS5A BLTP3A C16orf95 MANBA ANLN NFATC2IP TEAD4 SNX17 UBE4A DYRK1A ETV4 CLTC MAP3K7 TTC21B KRABD5 SRGAP1 ST20 DDX3X ZFP14 MIR924HG NDUFA10
RALGPS2 NCOA2 CFAP97 ANKAR CCDC50 UGT2B10 EXO5-DT RAB3GAP1 EZH2 TNKS2 EFCAB14 CSDE1 DNHD1 ATN1 EPS8 SERINC1 TLN1 RALGAPB POM121C EEA1 STAU2 PHACTR2 HIBCH RBCK1 UBTD2
AGTPBP1 FEZ2 TMEM161B URI1 PSMA1 PRTG SHANK2 BRD4 WDHD1 PTRH2 LAMC1 PHF2 WDR59 SH3PXD2A CHD3 PIN4 LMO4 ECT2 ATM CAPZA2 ST3GAL6 NPLOC4 NPSR1-AS1 ZDHHC20 DIAPH3
EGLN1 PPP2R5A TF PLPPR1 LRRC8B PIAS1 PTPRK SYNJ2BP-COX16 AHSA1 NMT2 LRBA TNFRSF10B THAP2 CAPRIN1 TSNARE1 EXOC4 SFXN1 RAP2A RRAS2 PRIM2 SCP2 CASP8 LEMD1 CNST EPS8L1
CHN2 CLDN12 DDX19A PAQR6 REL NASP ACTA2 SANBR MAP4K5 ATG14 CBLL1 NANOGP4 TIMP3 NBPF11 SEPTIN9 NR1H4 TLN2 TEAD1 THAP4 PPFIA1 FAM3B DMD CTNNBIP1 SMAD3-DT DLGAP4
SMC4 IRS1 FANCC AFF1 UBAP1L CHD1L MAP3K2 ZDHHC3 PCMTD1 ITFG1 TULP4 ADAM10 MKLN1 PSMF1 CCDC14 ACSL3 DNAJB6 SLC11A2 RAB10 MEMO1 SNTB2 YTHDC2 COCH TRIQK C1orf198
MAN2A1 ACAP2 NPEPPS ZIM2 HMGB1 NQO2 GOLIM4 KIF2A CANT1 ARMH3 MIB1 FSIP2-AS1 SMG7 IQCB1 ARHGAP35 MARK2 CYB5R1 SH3GLB1 USO1 CPVL MSI2 PLIN2 GNPAT PAPOLA ANKHD1-EIF4EBP3
XPO4 ANKS1A BTBD3 ZC3H14 ZNF746 ARHGAP11A-SCG5 INPP5A SELENOT ZNF394 RAI14 UAP1 ACSM3 MAGI2-AS3 DOCK1 PAFAH1B1 CYB5B MIX23 EIF1AY KDM5A PLEKHM2 PPP3CA EPC1 VWA8 SREK1 SLC9A8
NPAS2 YEATS2 TLK1 UCHL5 PON2 SREK1IP1 TYW1 ATXN2 AGAP1 DHRS7B NOL11 PIP5K1B CABIN1 SAMD5 HEATR1 CPS1 RABGEF1 SYNE3 RIPK2 RAVER2 DNAAF5 ZNF140 IGF2BP3 LARP4B PRR15-DT
CASK LINC01572 FBH1 EIF2A MGST2 NT5DC1 MND1 MOV10 LINC01752 SH2B3 PDIA6 FAM162A UBE2D2 FDFT1 MPC1 ZNRF3 FBXO10 OGDH ZRANB3 S100PBP MYLK MTCO3P11 ARID4A CHD7 ZCCHC2
DGKD USP19 PTK2 SLC25A43 ZNF875 MDM2 WDR35 CYRIB RABGGTB NAA16 TMEM135 KGD4 ZNF451 RARS2 SKIC3 EEF1E1-BLOC1S5 KIAA0319L RABGAP1L ZMYM2 TMEM161B-DT PNISR-AS1 USP2-AS1 SHROOM1 CDK12 A2M
KIN TOP6BL MIR4713HG KLB TIA1 CPN1 UBASH3B SCRIB ZC3H13 ETFA SLC2A14 MICU2 SUPT3H DIP2A DNAJB4 XPO7 RNU6-13P NFYC ZKSCAN1 FBXO34 PHF14 SH3D19 DDX1 RAB11FIP3 LGR5
PEX3 CHD6 ZFYVE27 FAM91A1 RIF1 TPMT RYBP PSD3 HECTD1 TTC6 LRPPRC OXR1 ZFY TMEM181 IGF2R NEAT1 SLC35A3 DCTN2 PARD3B TRAPPC2L MAPKAPK2 MET CALM2 PTPN12 GIT2
KIF5B ZFHX3 PTGES3 SPRED1 TENT2 PTPN3 CCDC144NL-AS1 KCTD20 PPIH ZNF268 ARMH4 AKAP11 XXYLT1 TK2 ZFYVE9 ECHDC1 SLC13A3 CAVIN2-AS1 PSME4 TNFAIP8 YARS2 RIPK4 SPICE1 WASF3 EPCAM-DT
EVC UBFD1 LSM1 FILIP1L FGL1 GEMIN8 ERCC8 RBFA DAB2IP NHEJ1 PIGN SUCO KIAA0586 NFIA RNU6-42P NBPF19 UGT2B27P MED15 RSRC1 SLF2 STK32C DOCK5 DLEU1 SUPT20H LMBR1
TRIOBP HK2 GARNL3 CEP295 FGGY ABCA1 SPCS3 ARID4B TBC1D8 EIF5 HDGF CTPS2 TNS3 AFDN BAZ2A MAP4K3-DT UBE2D1 COX14 LSP1P5 BTBD7 MIER3 DHRSX ANXA4 PANK2 DDRGK1
STARD13 CRIM1 UBAC2 ATF7 SNRPN UBE2Z ARHGAP18 HMGA2 TDP1 GOSR2 GNE PDGFC FOCAD CLCN3 NFXL1 KIF4A CDC73 PRP4K PRPF40A CFI RPTOR SELENOP CPA6 TPT1-AS1 PAXIP1
COG5 PPP1R12A AK3 AHCYL2 FBXW2 ABCB4 OVOL2 ALOX12P2 SETD2 EBPL POLR2A NCK2 COP1 BIRC2 NAP1L1 RASAL2 PFDN6 DPY30 TCF7L2 WRNIP1 SC5D CROCCP2 BBX FNDC3A PCBP2
SUPT16H KIF13A SERGEF DNAJB14 MROH1 BICD2 ADAM22 PTPRA ZNF584-DT POU2F1 COA1 PPP4R3A ZBTB43 F2 ANKRD13C FRK PRH1 LMAN2L ZHX2 RPL31 PABIR3 TMA16 LSM14A HSD17B2-AS1 KDM3A
TAB2 CEP290 MTAP AP1G2 RBL2 PJA2 FAM156A SUCLG2-DT UBXN2B AP1G1 SLC30A7 PPP5C TAF15 NLGN4Y THOC1 GPHN CSNK1D PFDN1 MPV17L UBL7-DT PFN1 DIP2B PHAF1 DCLRE1A ANKRD12
SCFD1 DOCK7 SLC2A1 MCM8 SGTA CADM1 SFPQ ARRB1 LARP1 USP12 SLC25A44 STAM TTLL11 BISPR THOC7 RBL1 ALDH3A2 NAA15 PVT1 ZBTB38 BORCS8-MEF2B PCLAF MED6 USP45 CSAD
ABCC2 LINC01089 AGPS ARNT HSPA4 CDAN1 ORC2 MYO18A DNAJB11 PHF21A TNPO3 SNURF HOMER1 LINC02476 UBE2N TVP23C NIPBL DONSON SEPTIN8 NFKB1 NBPF14 CNNM2 KYAT3 PYM1 PIP5K1A
KIF18B MLLT3 NFE2 EIF3H GSAP YIPF6 RNF13 GPBP1 CASP10 ELP1 CEP250 SLC35D1 TANK EPS8L2 CYP51A1 NDUFAF5 STXBP4 PDE3B PHIP ACTR2 XNDC1N STAG1-DT ALG13 APBB2 PRKCI
EIF1AX C6orf62 BUB1 DSP COX7A2L FAM117B RAI1 BRWD1 MESD STEAP3 TRIT1 ANO6 ERI3 ATP1B1 RAD23B TAOK1 KIAA0232 SCN1A SUDS3 ZFAND1 HP1BP3 MBNL3 G3BP1 LATS1 SMUG1
FBXO8 ARID1B HACD2 PACSIN2 ANP32A STAG2 JMJD1C NUP214 PIKFYVE RSU1 LRRC8D ZNF638 ZNF687 ARHGAP17 KSR1 MYO1D IGF2BP2 TRIB3 FARS2 TGIF1 SEM1 RNASE4 TMEM9B-AS1 KLHL18 PUM1
GRSF1 VAV3 HNRNPD GNA13 FRAS1 COL4A5 HSD17B4 CPE EPHB4 PSMD1 RIOX2 USP34 RHBG FAM53C MCEE MIA2 SRC EIF4B SREBF1 TAS2R14 SEL1L DCP1A PSMD5 TNFRSF21 WEE1
ZSWIM5 STK3 PHKB HAUS6 STARD7 SNW1 USP10 CHM CLYBL PPIL4 TFRC ZKSCAN8 TACC1 SMCHD1 ABTB2 CARNMT1 CLIP2 SMYD3 LINC01515 RAB6A NPRL3 RAD51AP1 MTCL2 CCDC102B LRRC41
TAF1B ABCA5 SRSF3 UBA6 RPGR TCEA1 SLC2A2 CELF1 RBM33 TET1 STRN DOT1L ASPH EEF1AKMT2 RNF43 SMG6 ABAT PSMA3-AS1 ZNF516 CERS6 NR2C1 PPME1 NUBPL NOCT MRPS28
ADH5 PPP4R1 FAT1 EMG1 A1CF CENPO IBTK SUV39H2 FASTKD4 CDC42 SLTM SAMD4B FMNL2 EFNA4 SOX5 DHX15 RNU6-9 INTS6 MKI67 RBPMS BUD23 SENP6 HACD3 PKN2 PIGL
COPB2 ZNF721 NCOR1 VRK1 FAM171A1 PRDX3 CTNNB1 FNBP1L CELSR2 PPA2 GTF3C3 GOLGA1 BRD1 ACACA HOOK3 WDR36 SVIL LARP1B NCAPD3 CYTH2 ANAPC7 NT5C2 BCKDHB MTREX TENT4A
USP40 STAT3 LEMD3 SIPA1L3 STAT1 MALRD1 IKBKB DOP1A SLC25A17 ACYP2 TUBGCP4 ACOT9 CMIP TCTN3 LPXN SCAF8 SLC30A10 PLD5P1 LRRC69 STX8 REXO5 PAIP2 UIMC1 TPM1 KDM3B
EPB41L2 WASF1 EHHADH VSIG10 CENATAC ZNF587B MBD5 MIR4435-2HG XRCC5 NAA50 MIR7-1 ZMYM6 CDYL GPRC5D-AS1 SAMD4A C8A RIC1 NPHP3 TNFAIP1 ATF7IP2 TRIM24 AP2B1 PDZD8 TMPO PARP1
GLS BTBD9 CFAP69 ORC4 MAX YPEL2 ETFRF1 ANKRD11 PTBP2 AGL PITPNB LINC00674 CASP8AP2 P4HA1 COPB1 TTC5 KDM4A BICRAL MTERF4 COMMD6 CIP2A HNRNPDL ARCN1 GPATCH2 DUSP16
TESC RBM10 TMEM45B PRKRA ZFP91 TRAPPC6A MIATNB EARS2 ANKRD26 SIAH2 MAP4K4 ATP2C1 ZC3H11A STX2 ZNF56P NCAPG2 SMAD3 FNBP4 ABHD3 NRBP2 MIMT1 NRIP1 NFYA DCUN1D4 WWC2
AJUBA-DT TMEM123 SLC7A11 RNF207 OPA1 U2SURP TBC1D7 NLK SPEN MLLT10 LUC7L2 PYGL L3MBTL4 RBFOX2 SMC5 LRIG2 VEZT EGF NHERF1 AMBRA1 FBXO9 ELOVL2 CISD1 LYPLAL1 METTL3
UGDH BMPR2 HSDL2 MTSS1 ADD1 SLC3A2 EPC2 BCAN-AS2 CLASP1 IGF2 DAP USP32 GYS1 COX20 LPCAT3 SNORD3B-1 CDR2 TSPAN33 SEC11A SMURF1 JPX CHML MAMDC2-AS1 RAB17 RBPJ
POT1 NONO CCNB1IP1 AMDHD1 TFB1M LRMDA CEPT1 KPNA3 MTF2 CHD8 TRIO ANKRD42-DT HIPK2 KPNA6 CHTF8 VDAC2 ACTR3 FBLN7 MED13L RSBN1L RNU6-16P WDR27 UBA5 UGGT1 IL17RE
RPH3AL VMP1 YWHAB CUL4B RYK TOX3 HMGN1 PTGR2 PTCHD4 SIRT5 CRTAP ZNF518A LURAP1L LINC00355 CDHR3 PPM1H ARIH2 RHOBTB1 ANG MBNL1 RNU6-46P C1GALT1 SPATS2L DIXDC1 IL1RAP
PEBP1 MRTFB TSPAN9 MKKS PELI1 LINC00862 GOLGB1 STX6 GARS1 B3GNT2 GEN1 HABP4 LINC02428 ENTPD1-AS1 DCUN1D2 FYRD1 PSAT1 RPRD1B MSH3 ZSCAN26 LNX2 FAM120C PTPRU PLCB1 DTNA
ACVR2A CRYBB2P1 FRRS1 GATAD2B CEP70 PPFIA3 KAT6A GTF3C1 CCT6A3P SLX9 TMX2 MTBP AFTPH USP22 FNBP1 CLOCK BAZ2B FRS2 G2E3 MCTS1 APOBEC3C TM4SF5 SESN1 RAD17 EPM2AIP1
CLSTN1 CYSTM1 COLGALT2 ASAP2 BCAM MTUS1 TCAF1 KIF1B NCOA7 VSNL1 GOLGA4 RBBP8 MAP4K3 UBA1 ZNF189 HDAC4 IFT88 MAGI3 SH3BGRL2 CEACAM1 CCDC15 ZBED4 RPS24 ZNF800 ATP2A2
FAM117A PLRG1 QTRT2 TAOK3 PSMB2 EIF4EBP2 SNTB1 POMT2 SATB2 CHD2 CREBBP RAB21 SLC25A26 LGR4 DVL1 PRPSAP1 AZIN1 PNPLA7 TRAPPC6B GIPC2 IL1R1 CDC50A SFT2D1 RBBP6 WDFY3
ERI2 ATP6V1H EIPR1 TNPO1 LTBR USP14 KDM1A PCNP EEPD1 PPP1R9A RNF111 ACSS2 RHOXF1 FGFR1OP2 RSRP1 ZNF367 PITPNM2 ADARB1 REV3L PSMD14 MRPL3 PGC ARHGAP12 ELF1 DSG2
ARHGAP29 HOOK1 YLPM1 LYRM4 UBL3 DCAF8 MARCHF3 AGT NDEL1 MINPP1 FOXN2 MPZL1 QSOX2 RAPGEF6 BMP2K RB1 LPP SOBP DTL SHPRH MYO5B NOTCH2 PGK1 ADIPOR2 TMEM51
PDE6D MATR3 CFDP1 KRIT1 PTPRCAP SVIL-AS1 SNAP25-AS1 IPO9 GCKR MTHFS DIDO1 DDX46 STK36 HCG18 TRAK1 DGKE IL6ST AP3B1 DROSHA THUMPD3-AS1 GBE1 BCAS3 ADNP TRPC1 PGRMC1
CMTM8 MMS22L NFE2L2 RNU6-6P ALS2 GABRE SOCS5 TKT NBEAL1 TRIP10 TBC1D9 ZNF519 GAB2 LIN54 DIO1 PIK3CA METTL22 ZFAND3 MSH2 RAB28 SRPK1 CAPZB ATG16L1 MRPS25 MAPK8IP3
PXDC1 AHCYL1 ARL5A TRADD RRM2 PPP2R3C SNRK CCL15 CNOT10 HMGCR VPS8 ANXA6 CCDC47 MPHOSPH6 MYCBP2 ZNF263 GPR35 GGT7 MFF KPNA2P3 TGFBR2 IREB2 ZNF37A C2CD3 LONP2
LNCAROD TJP1 FAM219A HERC4 FMC1-LUC7L2 UBR2 SMC1A ERP44 ARFIP2 MGST1 MEF2B MTMR3 VWCE METTL17 ILRUN PDSS2 MPRIP TTC27 PSMD4 HIF1A NEMF PATJ SGMS1 CLASP2 TTC19
R3HDM2 TRIP12 BTRC NOS1AP CCAR2 ZNF609 FXN GINS1 CALCRL-AS1 ARHGEF28 ZNF644 KIF21A ZXDC CLEC2D MRPS6 TCERG1 SEPTIN2 UGGT2 CFAP44 SHTN1 SKP2 LDLRAD4 TNRC6B PCM1 LAMTOR5-AS1
BKGD KAT6B RFLNA MAPK8 BIRC6 CEP44 SLC38A6 COG2 EIF2S1 SEMA3F RIN3 PHYHIPL ZNF277 MRRF CAB39 DSCC1 CENPP EHBP1 DMXL2 HNRNPH1 UHMK1 FST INSR SYN3 OIP5-AS1
LINC01355 TRIM16 GTF2H1 OSBPL8 NBPF26 ASCC3 HMGXB3 NBPF1 RBM26 GPR135 LRP6 DLEU2 ARFGEF2 CENPA RFX7 DHX9 ACSL3P1 HIPK1 PROX1 SCFD2 CASD1 ANKMY1 VPS29 KANK1 ASB3
TRMT11 EPAS1 ELP3 SPTBN1 YTHDF3 SLC47A1 SPOP COPS4 U2AF2 PEX10 ANKUB1 MAGI2 ABTB3 CDK6 ABCE1 HELLPAR CAMKMT SOCS6 MGA KPNB1 PRKAA1 MTND4P32 UTP20 NINL CENPI
AASDHPPT CBLB ENOSF1 C8orf44-SGK3 EFTUD2 RBM39 CCDC162P FER YME1L1 SUGCT CDKL5 SIK3 NAT10 ASH1L DLC1 URGCP THRB TTC28 ABCD3 NUTM2B-AS1 MAP3K15 MRPL1 EPS15L1 BEND7 HBS1L
RAD51C ATF2 BZW2 ARMC8 GCC2 ITGB5 RBM6 CNKSR3 METTL8 PRMT7 PLEKHA5 NSMCE2 SPAG16 NKD1 ITGA9-AS1 TMEM198B RNF19A PAWR ERC1 WWTR1 ITGA1 FIGN TFAM PSMD12 SKP1
ARHGAP27P1-BPTFP1-KPNA2P3 DBT TACC2 MORF4L2 RPAP2 CNOT2 MCM9 TNKS WASHC3 ARHGAP26 RPH3AL-AS2 TFCP2 CHPT1 DNA2 MIAT PURPL RNF38 DESI2 TBCEL TMEM68 HSD17B12 CCNY-AS1 PGAP3 HYCC2 MRPS31P5
STIM1 COMMD10 NUDT3 RPRD1A SGCE RAB30-DT ASH2L BRAF LRRFIP1 IFT52 CHCHD3 ANKRD10 BANP ADK RMND1 GOLPH3L TRAPPC12 ARHGEF7 HMBOX1 NEO1 ST7 L3MBTL1 NME7 PHC3 MUC20-OT1
RBMS1 PRR4 PARD6G SP4 LRP5 DPM1 DCBLD2 PAQR8 NR5A1 NXN ZNRF3-IT1 ZSCAN31 CCNT2 KLHL14 GANC ASXL1 RXRB PGGT1B PARD3 MEF2A FN1 IQCH-AS1 PEX13 FNDC3B SUMF1
CDIN1 LRRC3 COX10-DT WAPL ARIH1 SLC9D1 SMAD2 TOR1AIP2 AGPAT5 GALK2 SQLE ARFGAP3 VPS35 ZMYND8 PIK3R1 RC3H2 ZC3HAV1 MALT1 SLC35F5 ITGA2 ETF1 XRN2 ERCC6L ENPP3 C2CD5
LINC02609 SYNJ2BP ACTR3B EVA1A BLTP1 KIDINS220 SREBF2 ADNP2 GPT2 CTDSPL2 SEC24A ZBED3-AS1 BMP4 CAST PGAP1 PAH DNAJC5 CAPRIN2 FOXO3 PPARG ARL14EP TPM3 EEFSEC PTPRM NUDT9
CAMK2D GATAD2A PLD1 SPATS2 ARHGAP32 BCL2L11 MTMR12 ATP9B PHLPP1 SSR1 R3HDM1 SF3B1 CCDC90B-AS1 SNHG14 TTK ZCCHC8 SLC22A3 MACO1 PTPRS NUP88 AGFG1 PPWD1 SETX BCL2L1 ELOVL5
FHIT NUCKS1 SPC25 DGCR2 BACH1 KPNA2 CCDC18 ZNF704 RNF144A CLCC1 RRBP1 NKTR YAF2 ROCK2 GON4L PLS1 PDGFRB OTUD6B DMAC2L ANAPC5 CKMT2-AS1 ROBO1 BPHL HS3ST5 MAPK1IP1L
MICAL3 MTCO2P22 MBD2 TVP23C-CDRT4 ADH4 ZSWIM6 ALCAM FCHSD2 SNX10 RNF103-CHMP3 COBLL1 HMG20A CNOT1 NAV2 SETD4 KCTD7 SBF2 UBP1 RTTN TNRC18 OSBPL10 STT3B UBE2F-SCLY PPHLN1 SLC25A21
LSS SUCLG2 INCENP DARS1 DPH5-DT GPSM2 WASHC4 TRMT61B SRP54 FBXO17 PUS7L TFG ZNF195 NIPSNAP2 PI4K2B TSNAX-DISC1 EWSR1 TSC22D2 OGT ST3GAL3 FYN FBXL4 PAFAH1B2 RAB5C MCF2L
NCAPD2 TTYH1 OLA1 SPIDR PALS2 MTCO2P12 ANK2 KIF11 LAMP2 ATG7 STX4 WARS2 EIF3E ROCK1 RAD54L TRMT13 EGLN3 NAE1 RNF128 PARL NSD3 MLLT6 TRPM7 SNRNP40 NUP107
YBX1 TASOR SLC30A9 ARMC10 PANK1 RBM4 NUP153 TNFRSF19 ACAT1 ACVR2B ABHD13 VPS41 DZIP1 SNORC CXADR NPM1 SLC22A23 PAN3 RHOF MYSM1 ZBTB20 PPP4R3B CCL15-CCL14 PTEN PARGP1
MIR222HG DRAM1 NUP42 ZNF652 GIGYF2 AREL1 SP140L CRADD PRKACB KANTR GART CDK17 OSTM1 AP3S1 RABGAP1 MBLAC2 YIPF4 CREB1 PHACTR4 PUM3 ZRANB1 SEC16A LINC03009 TTC28-AS1 EPB41L1
KIF22 ERVK13-1 ZCCHC7 LASP1 ZMYND11 PSMA3 UBR5 MTHFD1L TCF20 CS CP IST1 MAD2L1 ERLEC1 SOS1 EMBP1 NEK7 DNAJC3 AP3M1 ZNF326 ANKRD13A FKBP1A SIMC1 LDAH PMM2
FMR1 ZFAND6 EIF4G3 AOPEP UBQLN1 DIP2C KCNC3 CEP128 PHYKPL CERS4 TRAF3IP2-AS1 CFAP36 SBF1 FRMD3 SUZ12P1 SLC25A3 CTNND1 DISC1FP1 PKM DDX18 RAF1 STK24 GMDS EDRF1 CGGBP1
BTAF1 LINC01118 SLC5A3 TRAM2 MDN1 FSD1L ZFYVE16 JAK2 DNAJC10 GLDC KMT2C PPIL1 KLC1 HPRT1 ZFAND2B VPS26B MICU1 EFCAB11 SHLD2 ARHGEF39 NUDT4 DLG1 SP1 CHKA KIAA1958
STK38 TAS2R12P STAU1 SERBP1 RAB7A LRCH3 ADAM9 WWP1 UPF2 ATXN7 TTC39B KLHL20 HPCAL1 DMKN MPDZ ENO1 SLC20A2 STXBP5 TMED5 MVB12B KIAA1217 BAIAP2L2 TM9SF4 CCNC CPPED1
IGF2BP1 FAM20B NCOA6 ZC3H15 HNRNPA1 MFF-DT LINC01176 TRIM29 OXSR1 RSF1 SSH2 WDR75 FIP1L1 RAB2A FAM13B STRADB BPTF TGFBR3 TRA2A RELN COL27A1 EP400 WWOX PHLDB1 SEPSECS-DT
KPNB1-DT MRPL14 SCAF11 MRPS27 KIF7 LARGE1 DCAF10 ZNF207 DCUN1D3 FARSB VGLL4 DAD1 RNU6-35P LSM3 PARAIL ZNRF1 SNX1 RCOR1 PRRC2C FANCM HAT1 RGS3 SERTAD2 PCBP1-AS1 ABCB10
TPD52 SLC44A3-AS1 FAM107B CCDC6 CTNNBL1 NAB1 STAG1 CBFA2T2 SKAP2 RAB1A PPP2R2A SORT1 SOAT2 WDFY1 ZNF710 LINC01344 ORMDL1 TRAPPC9 CNOT9 KMT5B PECR DDX10 B4GALT5 ZNF780B TOM1L1
UQCC1 LRRTM4 PELP1 FAM120B MTDH UBR3 EAF2 DPP4 RPIA ARL1 ZNF713 SEPTIN10 DCAF17 MTM1 METTL15 GRM5 COG6 ERGIC1 PRKDC CAPN10 NIN C4BPB CAND1 INVS CORO2A
STK4 ETV6 SLC43A1 GSK3B PDCD6IP USP6NL CCT3 DST TPP2 JARID2 TAF1 TRAPPC13 PUM2 PHOSPHO2 RB1CC1 LINC00511 EIF3M ARHGEF10L MED27 DANCR C5 RTN4 MAST2 FEM1B TAF5L
MARCHF7 BRMS1L SCML1 MTRES1 ZNF148 MIR194-2HG MTCH2 MRE11 FMO5 DLST POLA1 UBA6-DT IDE MAP2K5 USP49 ABL1 PHTF2 RLF N4BP2L2 FBXL17 AMFR PDLIM5 CSNK1A1 MINK1 LINC01909
UNK ELL2 CDC42BPA SAP130 RNU6-12P LINC01473 VPS26A EIF3L SMG1P5 GCFC2 ACACB HDLBP WDFY2 PABPC4 CUL3 SOCS7 KIZ YWHAZ RFC3 RASGRF2 TRAP1 ARFGAP2 ZDHHC6 DTX2P1-UPK3BP1-PMS2P11 XPO5
MAML2 QRSL1 CERT1 MGAT4A SLC25A36 MICA ZNF334 PDS5B COX16 TRMT10B NUFIP2 DCP2 USP24 PPP3R1 POM121 PRKRIP1 USP9Y STX5 CREB3L2 AP4S1 STK39 LINC00630 FLVCR1 GPLD1 CCDC88A
MACF1 PTPA ONECUT1 EFHC1 GALNT13 DNAJC8 KIF18A MAP4 FBXO11 CRLS1 TBC1D24 CEP152 MAP3K13 AKAP13 FUBP1 RAP1B KDM4C UBN2 URGCP-MRPS24 SMARCE1 MBNL2 UBE2V2 PRPF3 TBC1D4 SMYD2
PRKY ZCCHC4 PHF3 ZNF431 USP13 BARD1 ZBED6

RNA-binding protein and cell line: QKI HepG2
